glutamate-cysteine ligase catalytic subunit binding
Sus scrofa, Gene Ontology annotations

Binding to the catalytic subunit of glutamate-cysteine ligase.

Identifier: GO:0035226
Parent terms: is a enzyme binding
Aspect: molecular function
Evidence codes: IEA electronic annotation

Genes annotated directly (1):
- GCLM (glutamate-cysteine ligase modifier subunit): enables, IEA
